H3K27ac bone marrow macrophage mm9
Mus musculus, Enrichr library ENCODE Histone Modifications 2015

Set type: genes marked by a histone modification in a cell type, from ChIP-seq
Resource: http://genome.ucsc.edu/ENCODE/downloads.html

Genes (2000):
Anapc15, Ogt, Pank4, C1d, 2310010J17Rik, Fbxl12os, Cd300c, Rpl10a, Mff, Hilpda, Atf7ip, Echdc1, Acod1, Sumo3, Ywhab, Gabpb1, Gtf3c1, Apbb3, Asb7, Slc29a3, Nup43, AA987161, Ywhaq, Map3k2, Wee1,
Cacfd1, Ube2e3, Ap4s1, Zfp248, Rpl21, Nop16, Thap4, Urgcp, Parp10, Cs, Ppil1, Smu1, Brd9, Zdhhc21, AF251705, Gtf3c5, Nop58, Ldlrad3, Kbtbd7, Nrde2, Pex7, Htatsf1, Nck1, Mettl18, Usp15,
Setmar, Rad54l2, Dus3l, Gm4890, Tbck, Cenpl, Utp11, Or8g37, Btbd7, Fntb, Tpcn1, Pus3, Plekhm1, Zbtb21, Brf1, Slx4ip, Lyl1, Dera, Rgs19, Rnase6, Ambra1, Tank, Casp8ap2, Exosc3, Gcsh,
Cyp20a1, Cnot3, Zc3h6, Slc30a1, Cep41, Dennd10, Ppp3ca, Zfp317, B230208H11Rik, Gigyf2, Rhot2, Mir5122, Ndufb5, Nagpa, Acbd6, Brpf1, Eif5a, Hdlbp, Usp5, Nemf, Mocs3, Mir99ahg, Klf2, Gtpbp10, Zswim9,
Gnai3, Trim41, Leng1, Vps51, Ctnnd1, Tm9sf4, Mrpl19, Opa3, Cnpy2, Ccnh, Pim3, Ccdc97, 9130008F23Rik, Mgrn1, Gtf2h1, Lactb2, Rgs18, Sugp2, Zfp668, Nup62, Phkb, Gcfc2, Ttc1, Abt1, Surf2,
Cr1l, Gm10033, Rps27a, Ubxn8, Rmi1, B130034C11Rik, Bcat2, Crim1, Dmxl2, Ccrl2, Dnajc2, C87436, Ten1, Pih1d2, Trmt2b, Gpn3, Retreg3, Atf6, Ndufb3, Ccdc107, BC005624, Flcn, Zbtb22, Trappc4, Traf5,
Sdf4, Sdhd, Sash3, Snhg6, Brd7, Avl9, Tmem43, Gprasp3, Odf2l, Mepce, Ckap2, Atox1, Acvr1, Mrpl16, Smad1, Xpa, Dpp7, Pan2, Slc25a28, Cenpo, Trdmt1, Rbm17, Gpatch4, Yju2b, Ccdc51,
Csnk1g1, Plxna2, Pnrc2, Atg12, Zfp322a, Tmem18, Dtx4, Mllt1, Pros1, Tollip, Crlf2, Dnttip2, Ifrd1, Phlpp2, Sephs2, Col4a5, Slc41a3, Senp1, Siglec15, Btk, Mcm8, Parp2, Nmi, Nlrp1a, Khsrp,
Psmd10, Rbis, Nudt14, B230217C12Rik, Abraxas1, Taok3, Naa16, Samsn1, Polr3f, Mrtfb, Mir181a-2, Exoc8, Mgat5, Rnaseh2c, Cdc37, Ahcyl1, Ppat, Thap3, Pyroxd1, Cdnf, Map3k7, Mul1, Suv39h2, Zfp748, Appbp2,
Ltc4s, Nhej1, Echdc3, Chchd3, Sult1a1, Ift46, Donson, Rybp, Ino80c, Cstf2, Ss18l2, Tarbp1, Snrpe, Rps15a, Snrpb2, Mcph1, Nlrp1c-ps, 2310057M21Rik, Prkdc, Nsun6, Ulk2, BC023829, Upf3a, Ints13, Nup205,
Capn10, 1110038F14Rik, Tmem237, Rbck1, Dcaf11, Ntaq1, Nup85, Vps72, Phpt1, Hccs, Selenoo, Phf1, Copg2, Epm2a, Dnaaf8, Lca5, Snrnp48, Kmt2c, Socs4, Fbxl3, Hspbp1, Slfn9, Alpk1, Araf, Ly96,
Med28, Churc1, Myo9a, Nmt2, Zfp113, Cdk7, Phf7, Dyrk2, Tgoln1, Rbm18, Ibtk, Pard6a, Sub1, Selenot, Rbm10, Ube2d-ps, Mageb3, Ube3c, Rpusd4, Riok1, Slc39a6, Arpc4, Zfp809, Zc3hc1, Acvr2b,
Kat2b, Uba7, Mfap1a, U05342, Brix1, Ccnd3, Mospd2, Glcci1, Pla2g2e, Crtc1, Ndufb7, Eci1, Nrdc, Fam3c, Aldh3a2, Aco1, Wdr82, Zbed5-ps, Prr11, Gabarapl1, Mrpl54, 1110059E24Rik, Exosc6, Dhfr, Wbp4,
Miso1, Rad50, Smc2, Nutf2-ps1, Top3b, Edf1, Hmga2, 4930555B11Rik, Rundc1, Zfp64, Ctns, Gba1, Casp1, Cnot11, Castor2, Mov10, Taf5l, Tfec, Dubr, Exoc1, Foxo4, Myl12a, Zfp780b, Whamm, Zkscan6,
Plekha1, Cd300e, Fkbpl, Slc19a2, Slc43a3, Rpl35a, Clcn4, Sec61g, Taok1, Dusp22, Slc9a1, Vmn2r29, Emc3, Tex30, Nmnat3, Cox16, Dmac2l, Txndc12, Leng8, Spata17, Rbl1, Armh3, Slc25a38, Tnpo3, Sgta,
Sys1, Commd10, Fxr2, Scfd1, 4632415L05Rik, Havcr2, Mocos, Sugp1, Whr1, Ehmt2, Mmp19, Zfp457, Commd2, Lrpprc, Alkbh1, Sec24c, Taf5, Pcgf1, Surf1, Psmd1, Marco, Emd, Cemip2, Sdf2, Tgfbrap1,
Pex19, 1700120C14Rik, Snrpd1, Rfc1, Tatdn2, Trappc2b, Cyp27a1, Adsl, Mapkapk5, Zup1, Idh3g, Azi2, Mlkl, Zfp68, Atp6v1e1, Myl6b, Nol8, Cd86, Nek8, Nup214, Thg1l, Dis3l2, Zfp319, Hic2, Pqbp1,
C2cd5, Zc3h8, Nlrp10, Ndufa11, Zc3h3, Mib2, Mob2, Zfp119a, Toe1, Tmod3, Plcb2, Cetn3, Rps14, U2af1, Slc60a2-ps2, B3glct, Zwilch, Zfp367, Pggt1b, Ralgapa2, Zdhhc12, Rbak, Il12rb2, Dock3, Crat,
Timm10b, Phf20l1, Zmynd12, Rsad1, Tmem127, 2700049A03Rik, 1810006J02Rik, Rpl29, Zdhhc5, Smim7, Pura, Grina, AU041133, Polr2j, Pofut2, Lsm14b, Dpm1, Wdr74, Timm44, Fkbp8, Gm5086, Zkscan1, Zranb2, Gorasp1, Ipo7,
Arhgap15os, Dnajc8, Ufl1, Parp1, Sigmar1, Timm22, Tmem158, Mospd3, Suclg1, Eef1b2, Heatr1, Tzmp1, Ttc33, Rexo4, Kdm5d, Micu1, Ccl7, Fbxw11, Paox, Gins1, Uvrag, Parp3, Tlk1, Gtpbp4, Tmem120a,
Rps26, Vamp2, Abl2, Rtel1, Trappc11, Qrsl1, Lamc1, Cbr4, Frat1, Nr1h2, Zc3h15, Gnb2, Il7r, Atp5mc2, E130102H24Rik, Phf14, Pi4ka, Zfp13, Pcsk7, Hscb, Errfi1, Epb41l4aos, Mtx2, 6230400D17Rik, Mppe1,
Arnt, 4930425K10Rik, Mrps14, 4921536K21Rik, Pigx, Caap1, Accs, Mon1b, Prkch, Zscan26, Rpf1, Rab23, Ing1, Rps6ka5, Cnst, LOC100503496, 2810025M15Rik, Zfhx3, Gripap1, Ofd1, Stap1, Frs2, Gm15133, Nipsnap2, Ascc1,
Lman2, BC020402, AU019823, Bckdha, Commd6, Tcf25, Nostrin, Xbp1, Extl3, Eif4h, Zfyve1, Neurl3, Btbd9, Ptrh2, Tmem128, Blzf1, Zfp456, Brpf3, Ctcf, 1810044D09Rik, Fam133b, Fam3a, Prpsap2, Gmps, Trappc8,
Mettl6, Pik3c3, 1700056E22Rik, Ttc32, Atf2, Fcrl1, Oga, Gtpbp3, Rab2a, Esco1, Rfc3, Lss, Fndc3a, Snapin, Otud7b, Mrps35, Tmem131l, Mtrf1, Tpd52l2, Sumf1, Uqcc1, Usp28, Lpcat1, A730008H23Rik, Wdr76,
Ergic2, Nme4, Spice1, 2310015A10Rik, Gtf2f2, Pih1d1, Vhl, Tmem70, Clasp1, Urod, Rabl3, Arid4b, Chordc1, Gabarap, Hyi, Coq7, Mlycd, Cse1l, Dand5, Rbm8a, Cwc27, Gm16845, Osgepl1, Ndufa12, Alg14,
Tmem209, Alg12, Zfp273, Coa7, Phospho2, Wdr53, Soat2, Acat2, Cfh, Dctn1, Zfp951, Iba57, Wdr83, Rbm27, Mrpl32, Slc10a6, Dph6, Il10, Vti1a, Ccdc121rt3, Dpp8, Arcn1, Il4i1, Dgat1, Pon3, Snord49b,
Slc25a4, Abca1, Chrac1, Atp5pf, Nme6, Cyb5r1, Smad4, Armc10, Bloc1s3, Telo2, Xpo6, Ddx31, Atp13a1, Elp6, Gm9920, Tmem106c, Rpa3, Hdac10, Mob4, Cmtm6, Prpf18, Pcgf6, Tug1, Nt5dc1, 2900060B14Rik,
Czib, Vav2, Eif4enif1, Rxylt1, Klrb1c, Zfp229, Rab29, Atp5f1b, Csnk1d, Pigp, Creld1, Cd200r1, Usp10, Mboat7, Hivep1, Fbxo7, Tacc3, Eps15l1, Lrrc51, Ncoa5, Kidins220, Dnmt3aos, Galc, Akt1s1, Paics,
Kansl2, Rab4b, Nin, Drg2, Tbc1d25, Nt5m, Cbll1, Btd, Cntrl, Mtbp, Trmo, Nusap1, Angptl7, Ddb1, Ppig, BC030307, Fam227a, Ttll4, Rrp12, Sgms1os1, Il4i1b, Fis1, Plcg2, Zfp146, Sirt6,
Stk38, Raver1, Sh3bgrl2, Prkaa1, Taf9, 3110001I22RIK, Cuta, Mir223, Napb, Metap1d, Calm1, Zfp605, Cyb5a, Hdac8, Dusp4, Mtrex, Chek1, Parg, Kctd5, Ormdl2, Mrps7, Abhd17c, Vars1, Hif1an, Cyp51,
Anapc13, Rpp25l, Nutf2, Vps37b, Eif3e, Peg13, Dym, Slc25a46, Polr3gl, Stard4, Surf6, Zfp839, Gm4013, Iftap, Stoml2, Commd1, Il18rap, Pak1ip1, Bscl2, Nhlrc3, Spcs2, Dennd1c, Cpeb2, Mrps5, Tmem260,
Nrbp1, Slc35a4, Zbtb43, Ss18, S100a6, Ubiad1, Ift88, Paxbp1, Naga, Atrip, Lars2, 4930539J05Rik, Ift70b, Selenop, Tyms, Gas2, Zc3h11a, Atxn1l, Slc7a8, Mbtps1, Ydjc, Rpn2, Abcc3, Actr5, Mkln1,
Zfp40, D5Ertd579e, Rpl7a, Lrch3, Slc35b2, Dhx30, Rnf19b, Haus6, Dync1li1, Nudcd1, B4galt1, 4933405D12Rik, Fam204a, AU040320, Vps25, Aptx, Coq9, Med6, Cyp4f13, Grwd1, Slfn8, Rbsn, Ssu72, Sfswap, Dnajc10,
A930007I19Rik, Bco2, BC005561, Phka2, Clec2d, Efcab14, Polh, Dot1l, Fbxl4, 0610030E20Rik, C1rl, Tmem50a, I730030J21Rik, Gosr1, H2az2, Nol12, Plekhb2, 4930455D15Rik, Serpinb6a, AI847159, Gen1, Nup210, Vps37c, Clta, Polr3b,
Mrps18c, Ap1g2, Wasl, Mapk8, Meaf6, Nsun3, Nat10, Cd1d1, Nip7, Fra10ac1, Dennd6b, Abcb1b, Tiprl, Mir15b, Pnp, Rnf138, Nxpe3, Yju2, Arel1, 4931414P19Rik, 2610008E11Rik, Spi1, Rabggta, Dhx37, Zfp871,
Stam2, Faf2, Sacm1l, Dync1li2, F420014N23Rik, Spcs1, Nup98, Cdc5l, Tcp1, Taf8, Frat2, Rad18, Polr3d, Uba6, STXBP3A, Dusp3, Tubg1, Ino80b, Gm2518, Pccb, Ticam1, Ppp2r3a, Med1, Ints9, Tipin,
Snora26, Casc3, Zfp133-ps, Gtf2a1, Zfp873, Map3k4, Ptcd2, Atosb, Timm9, Zfp619, BC056474, Il2rg, Zfp472, Ap1ar, Mmadhc, Snx14, Pop7, Ralgps1, Rex1bd, Pabpc4, Fabp4, Zfp523, Psph, Phtf1, Rpl23a,
Gm3230, Bmi1, Zbtb39, Rrp36, Sh2b3, Mrpl53, Taco1, Ngly1, Mir511, 1110020A21Rik, Zfp948, Uxt, Eml3, Cdan1, Smdt1, Camk1d, Iws1, Minpp1, Hnrnpd, Noazfp, Zfp39, Cep72, Gm10785, Usp53, Mrpl12,
Itfg1, Ubap2, Utp3, Dld, Uxs1, Ldaf1, Nudt5, Eloc, 2210016L21Rik, Pole2, Cdk17, Dhx38, Tmem41b, Pdss1, Zmpste24, Tmem9b, Pomt2, Tpgs2, Smim8, Slc25a53, Uqcrfs1, Dmac1, BC003331, Pacrgl, Csnk1a1,
Brms1, Tmem161a, Mrpl9, Zbtb33, Fpr2, Ighmbp2, Tefm, Anapc7, Spmip11, Selenow, Ccnt1, Rpl34, Zfp85, Atrx, Fzr1, Ints7, Cep85l, Cpsf2, Gm15545, Sae1, Pxn, Sfpq, Ggt5, Slc16a6, Smarcad1,
Slc31a2, Retsat, Gm5150, Gba2, Myadml2, Lin9, Atg10, Hnrnpl, Top2b, Hnrnpr, Ppp1ca, Marchf7, S100a8, Dnajb4, Pts, Uros, B930059L03Rik, Vezt, Ppp2r5e, Cdk20, Rheb, Wdr44, Tom1l2, Ddx1, Zfp446,
Sec24b, Flad1, F9, Slc35a2, Prpf38b, Polm, Prr14, Bet1, Rnf111, P2ry10b, Zkscan8, Gps2, 4933421O10Rik, Sfxn5, P2ry12, Capn2, Txn2, Mob1a, Kif20b, BC028528, Txndc9, Ppp1r3f, Mapk1ip1, Eef1d, Cep57l1,
Clpx, Atxn10, Ythdc1, Cklf, Zfp142, Gpsm2, Snapc2, Inpp5f, Oxa1l, Polr2i, Lyrm2, Polr1h, Ccdc117, Dcxr, Etaa1, Lars1, Zfp408, Rufy1, Rab1b, Tmtc3, Smim11, Gpatch2, Ppp3cc, 4930429F24Rik, Skp1,
Mettl14, Cul2, Dcp2, Nedd8, Nudt16, Med16, Tut1, Fam32a, Tmem214, Supt7l, Tep1, Snx16, 4930509E16Rik, Ttc17, Zfp704, Ubfd1, Tmem143, Senp3, Cox6b1, Ggnbp2, Ppie, Aggf1, Abhd16a, Abca8a, 2610306M01Rik,
Zbtb3, Stpg2, Ctps1, Ikzf5, Ncbp1, Cdc6, Tmub2, Rpl8, Smap2, Zfp51, Ptges3l, Rbm5, Nelfa, Cd48, Ubxn6, Kdm2b, Sec61a1, Ccdc57, Cyb561d1, BC017643, Zfp658, Hps5, Gdi1, 3830408C21Rik, Smurf2,
Ubxn2a, Vta1, Fbxo8, Gpr146, Fsip1, Ctbs, Thoc6, H2ac22, Mettl22, Rabep2, Ilf2, Magoh, Vrk2, Usp1, Bccip, Lrr1, Selenbp1, Cdkal1, Vps4a, Scamp2, Eef1akmt2, 4930465K10Rik, Sec61b, H2bc26, Srfbp1,
Rad9b, Snx18, Rab11fip1, Med11, Fpr1, Crcp, Traf6, Pdcl3, Hfe, BC017158, Tnpo2, Cdc25a, Tbcd, Pick1, Zfp429, Fyn, Rbm14, Csrp1, Cox7a2l, Kntc1, Borcs7, Senp8, Zfp784, Aim2, Agfg1,
Kitl, Ssr3, Tmem14a, Psmg3, Atat1, Qpctl, 2410006H16Rik, Slc4a1ap, Itm2b, Gm19710, Tasl, Cyfip1, Vcf2, Ube2z, Faap20, Trpc2, Mrpl48, Tsga10, Rad23b, Kat5, Frmd6, Zfp318, Pspc1, Por, Rnh1,
Polr1a, Itfg2, Emc1, Mrgbp, Fgd3, Rps17, Mrpl33, Tctn1, Tut4, Hexa, Dhodh, Naca, Sec11a, Rsu1, Ube2c, Vps36, Snrnp200, Daglb, Tapt1, Ost4, Phactr4, A530088E08Rik, Marchf8, Rrn3, Yeats4,
Bola1, Mier1, Rprd2, Fbxw10, Supt20, Ppp1r7, Kdm5c, Ggn, Lrrc14, Zfp389, Arl14ep, Wnk1, Siah2, Gm15772, Slc25a11, Gtf2a2, Ganab, Usp25, Pmpcb, Tmbim4, Acox1, Ern1, Or8g2, Psmc5, Alad,
Pias4, 6430562O15Rik, Ogfr, Wipi2, Zfp712, Anapc4, Far1, Vezf1, Rttn, Tgfbr2, Cbx8, Mrpl42, Sdhaf4, Plaa, Apool, Amer1, Akap3, Ogfod3, Fbxl15, Exoc2, Tial1, Slc25a14, Hs2st1, Ndufa10, Ndufa3,
2810021J22Rik, Sc5d, Uba2, Cactin, Sbds, Zfp953, Psma7, Eme1, Dennd4a, Nedd9, Polr2e, Cep20, Cfap119, P3h3, Impdh1, Mrps18a, Prps2, Tgfbr1, Ppp2r1a, Nthl1, Gspt2, Rnf187, Ndufaf5, Ndfip1, Hsf1,
Gar1, Zfp963, Rab34, Tnrc6a, Slc9a8, Ly9, Primpol, Zfp939, Snora78, Fancm, Abcf1, Resf1, Arl6ip4, Ankfy1, Wfdc17, Hsd17b10, Gpr34, Prcc, Cwf19l1, Slc35e2, Tsnaxip1, Rnf141, Trio, Atp5mj, Srr,
Fam174c, Ocel1, Ing3, Cmss1, Mtln, Trmt11, Snord58b, Aldh2, Rcc2, Fbh1, Rc3h2, Eid2, Mrps30, Spata2, Mcm3ap, Sf3b6, Wars2, Ap1m1, Cdk6, Gm6787, Ccdc88a, Utp6, Pramel12, Cope, Obi1,
Apc, St3gal3, Pole4, Klhl33, Pif1, Ndc1, Safb2, Fkbp3, Zcchc17, Zfp26, Vps54, Usp47, Zfp414, Ercc6, Aimp1, Tfpt, S100a1, Vrk1, Kpna3, Tmem64, Cnbd2, Dnajb6, BC031361, Kyat1, Dpy19l1,
Ap5b1, Txlna, Atp5pd, Exosc8, Gm12359, Cggbp1, Sdhaf3, Dgcr8, Scd2, Pcyt2, Snord55, Lamtor3, Dtd2, Trit1, Phf8, Slf1, Zfp607b, Terf1, Ssh2, Rbm34, Nup58, Ralgapa1, Kdm1a, Ufm1, Dock11,
Ctbp1, Cnot9, Maip1, Prpf3, Jrk, Dcps, Psmd6, Pdgfb, 2500004C02Rik, Frmd8, Jmjd8, Nprl3, Mettl1, Dpp3, Gatb, R3hcc1l, Lmbrd1, Pik3cb, Fkrp, Rnps1, Zfp637, Wapl, Rcc1, Atg4c, Aldh16a1,
Tbcb, Tbc1d9, Fcrl2, Nlrp1b, Tmem62, Dmac2, Mrpl27, Tor1b, Zdhhc7, Pdik1l, Tceanc2, Fbrsl1, Fads2, A330035P11Rik, Mrpl21, Gosr2, Gsto2, 3110040N11Rik, Ctr9, Msmo1, Socs5, Stard5, Rps27l, Cage1, Rbm15b,
Smarcb1, Pde12, Skil, Nup93, 2900005J15Rik, C330013E15Rik, Zfp455, Nsun2, Atp5me, Mkks, Mettl3, F8a, Usp31, Hmg20a, Tmem71, Tsacc, Nfkbiz, Tprkb, Mmab, Msh3, Haghl, Mtmr9, Rabif, Map3k5, Ube2d3,
Hemk1, Bbs2, Ddx11, Mrs2, Nans, Sash1, Gm19434, Pgap3, Zfp729a, Dok3, Tomm34, Hexd, Ufd1, Clhc1, Metap1, Etv5, Pigyl, Zfp266, Kctd21, Rtcb, Mrpl11, Chm, Cd300ld3, Mrpl58, Med17,
Ttf1, Usp7, Dhps, Tcerg1, Poldip3, Snord104, 4732416N19Rik, Smg6, Parail, Psmd12, Trp53inp2, Smim13, Ankib1, Fan1, Clock, Endog, Trim24, Cgrrf1, Atpsckmt, Zfp111, Bkgd, Gsr, Napa, Zfp91, Rpain,
Mre11a, Ech1, Spdyaos, Stxbp5, Mob3a, Stat2, Lig3, Ammecr1, Pdxk-ps, Tmem234, Mir762, Dnaaf4, Ctsh, Psmb7, Zfp397, Reps1, Rnu11, Map2k6, Papola, Nod1, Aldh3b1, Mir5100, AW549877, Ypel5, Paf1,
Tjap1, Tmx1, D330023K18Rik, Txndc11, Sepsecs, Camk2g, Orc6, Ndufb11, Zfp958, Tmem141, Serpinb8, Eftud2, Golga3, Hnrnph3, Nudcd3, Ythdc2, Shcbp1l, Ctse, Slc30a9, Tstd2, Gtf2f1, Sgf29, Zmym4, Fxr1, Smim20,
Mcrs1, Cox6a1, Chsy1, Ube3b, Timm17a, Ubqln2, Rab11fip2, Mgmt, Cnpy4, Tex22, Mfn2, Zfp511, Rpl34-ps1, AI597479, Mvb12b, AI314180, Kif5b, Otud4, 4930503L19Rik, Arv1, Rgp1, Rev1, Terc, Kat6a, Sbno1,
Kpna1, Zfp383, Mrps10, Skic8, Phlpp1, Vma22, 9230116N13Rik, Hs1bp3, Slc14a1, Znhit6, Srxn1, Erap1, Ddit4, Znhit2, Rccd1, Tspan31, Aifm1, Zfp770, Arl6, Hint3, Zmynd15, Tyw5, Zfp410, Ubr5, Vma12,
Eeig2, Zbtb14, Pbk, Kptn, Cep162, Ascc2, H2ac7, Dedd, Ggps1, Eif3f, Irf2bp1, 1700003G18Rik, Arhgap11a, Btbd2, Rnf216, Ppp1r12a, Ubxn4, Chd6, Zfp866, Adap2, Fen1, Eif1ad, Snrnp70, Tsc1, A630066F11Rik,
Suz12, Mau2, Idh3b, Lrmda, Napg, Atp5f1e, Brk1, Ppp1r37, Gstt3, Nemp2, Vrk3, Pigo, Atp6v1h, Rreb1, Shisa5, Rrp1b, Pde7b, Exo1, Crls1, Setd2, Hus1, Colec12, Ap1g1, Rgs1, Fig4,
Armc8, 1810014B01Rik, Cmc2, Tmed7, Mrnip, Idi1, Disc1, Trim26, Dnajc1, Pa2g4, Rims2, Tap1, Gm10791, Cnnm2, Kansl3, Natd1, Eed, Zfp868, Rbm3os, Tars3, Ap3m1, Vti1b, Jpt2, Gatc, Ndufb10,
Ybey, Akap8l, Cp, Psmg2, Gsk3b, Snx15, Tinf2, Snx32, Osbp, Idua, Harbi1, Psma4, Kpna6, Stk35os1, Gpr108, Kantr, Fdxacb1, Polr1g, Dok2, Cd52, Atp5mk, Rab10os, 1700101I11Rik, Cox17, Ndufs1,
Yeats2, Rwdd2b, Vps52, Tyw1, Tpr, Akirin2, Nubp1, Cenps, Rsl1, Dusp1, Mettl16, 1110006O24Rik, Hdhd2, Atg2b, Tmem185b, Aacs, Psmg4, Nr2f6, Zfp563, Hells, Zfp945, Wac, Eya3, Nufip1, Rer1,
Cenpk, Rnf11, Bub3, Spart, Rexo1, Capns1, Zfp110, Rb1cc1, Eaf2, Gsdmd, Ice2, Gabpb2, Pak2, Trim44, Erlec1, Zbtb45, Rps27rt, Prkar1a, Dock7, Cul5, Gramd1b, Igf1r, Otub1, Fbxl6, AI467606,
Nudt8, Gm20257, Ppcs, Spin1, 4933408J17Rik, Ccdc138, Kif2a, Bin2, Impdh2, Rock1, Raly, Ubtd2, Hcfc1r1, Mvp, 2010109A12Rik, Sike1, Hnrnpk, P2ry1, Hps1, Mbd1, Aven, Pgghg, Slu7, Zfp12, Zfp458,
Rwdd1, Mir1893, Tmem258, Slc41a2, Rps6, Lsm6, Nmnat1, Mir5132, Gmeb2, Tmem256, Zfp580, Anxa1, Ccr1, Dna2, Mrpl2, St7, Tyw3, BC030867, Gpsm3, Armc1, 1810021B22Rik, Kdm6a, Sco2, Nat8f1, Gtf2b,
Aldh9a1, Gemin7, Ube2r2, Zfp90, Rpl22, Tlr3, Ppp2r3c, Snrnp35, Lemd3, Gm4285, Polr2h, Tcaim, Uap1l1, Nopchap1, Pbdc1, Cep76, D17H6S53E, AY074887, Zfp335, Aldh4a1, Rps20, Ficd, Cul7, Fktn, Spag5,
Tnfsf14, Pald1, Pdha1, Ndufb2, Stk11ip, Suds3, Ssr2, P2ry14, Etv1, Zfp938, Mvb12a, Trim56, Dhcr7, Cyb5d2, Cdc23, Csf3r, Psme1, Nudt18, Tlr4, Dhx33, Psma5, Fnbp1l, Ripk2, Zfp473, Ist1,
H2ac11, Rbm4, Pttg1ip, Pfdn5, Ring1, Clk4, Cog5, C030037D09Rik, Plscr3, Adck1, Zfp78, Xrcc5, Kifc1, Angptl4, Prkcsh, 2410004B18Rik, 4921524J17Rik, Armc6, H2ac8, Dpcd, Pcmt1, Bola2, Cbx1, Dnaaf10, Naxe,
Gm5464, Edc3, Parp16, Arhgap35, Rnaseh2b, Tmem59, Snhg12, Mad2l1, Crtc3, Agpat2, Tubd1, Rnls, Cep83os, Tbc1d31, Ctdsp2, Cenpw, Casp4, Trip11, Uchl3, Krcc1, Pdcd10, Smc6, Chmp6, Cdkn1b, Cdyl2,
Psmb8, Stard6, Cenpt, Rcbtb1, Gm16062, Hpf1, Ddx46, Trim27, Pgm1, Ormdl1, Pola2, Zwint, Wdr38, Ago1, Atad1, Dnaja3, Mir3092, Zfp60, Fryl, Nop10, Elf4, C1qtnf12, Tlr13, Gtf3c2, Jkamp,
Parp11, Dlat, Arhgef39, Ccl3, Smim30, Ammecr1l, Slc25a3, Coa3, Rint1, Cd2ap, BC053749, Stub1, Dcaf10, Mien1, Cask, Drg1, Zfp764l1, Get3, Guk1, Cisd1, Stxbp2, Dvl2, Gga3, Nol7, Ttpal,
Trim28, Crnde, Gpr162, Ppp1r35, Fcf1, 4933432I03Rik, Cdca7l, Lsm2, Ap4e1, Tbce, Nmd3, Klhl17, 1700096K18Rik, Zfp862-ps, Ift70a1, Fggy, Actr1b, Pdp2, Itpk1, Senp5, Sgms1, 1110059G10Rik, Irak2, Sros1
